GO term: lysosomal lumen pH elevation
Species: Bos taurus
Database: Gene Ontology annotations
Description: Any process that increases the pH of the lysosomal lumen, corresponding to a decrease in hydrogen ion concentration.
Identifier: GO:0035752
Synonyms: lysosome pH elevation
Parent terms: is a intracellular pH elevation
Aspect: biological process
Evidence codes: IBA biological aspect of ancestor; IEA electronic annotation; ISS sequence or structural similarity

Genes annotated directly (3):
- TMEM175 (transmembrane protein 175): involved in, IEA; ISS
- CLN3 (CLN3 lysosomal/endosomal transmembrane protein, battenin): involved in, IBA
- SLC7A11 (solute carrier family 7 member 11): involved in, IEA
